erythrokeratodermia variabilis et progressiva 2
Xenopus laevis, Alliance of Genome Resources disease annotations

An erythrokeratodermia variabilis that is characterized by persistent plaque-like or generalized hyperkeratosis and transient red patches of variable size, shape, and location and that has material basis in heterozygous mutation in the gene encoding connexin-30.3 (GJB4) on chromosome 1p34.

Identifier: DOID:0080248
Synonyms: EKVP2; GJB4-RELATED CONDITION; GJB4-RELATED DISORDERS
Parent terms: is a erythrokeratodermia variabilis; is a autosomal dominant disease
Evidence codes: IEA electronic annotation

Associated genes (1):
- gjb4.L (gap junction protein beta 4 L homeolog): implicated via orthology, IEA based on GJB4 (Hsa)
